Organism: Homo sapiens
Source: Enrichr library Rummagene transcription factors
Set type: gene sets mined from supplementary tables of open-access papers
Resource: https://rummagene.com/

Genes (14):
- CD40LG (CD40 ligand)
- CHRM1 (cholinergic receptor muscarinic 1)
- CHRM3 (cholinergic receptor muscarinic 3)
- CTSD (cathepsin D)
- DRD1 (dopamine receptor D1)
- ERBB3 (erb-b2 receptor tyrosine kinase 3)
- GABRA2 (gamma-aminobutyric acid type A receptor subunit alpha2)
- GSTM1 (glutathione S-transferase mu 1)
- GSTM5 (glutathione S-transferase mu 5)
- IGF2 (insulin like growth factor 2)
- IGFBP3 (insulin like growth factor binding protein 3)
- IRF1 (interferon regulatory factor 1)
- PDE3A (phosphodiesterase 3A)
- PON1 (paraoxonase 1)

Gene set: PMC9862864-10020 2023 605 MOESM1 ESM.docx-2-E2F1 E2F1
Study: PMC9862864
